# methylenetetrahydrofolate dehydrogenase (NAD+) activity (GO:0004487)

Organism: Mus musculus
Source: miEAA, GO Annotations indirect mature

microRNAs (4):
mmu-miR-129-5p mmu-miR-335-3p mmu-miR-5101 mmu-miR-669b-5p
